Organism: Homo sapiens
Source: Enrichr library Rummagene signatures
Set type: gene sets mined from supplementary tables of open-access papers
Resource: https://rummagene.com/

Labelled up (96):
- ADAM12 (ADAM metallopeptidase domain 12)
- ADAMTS6 (ADAM metallopeptidase with thrombospondin type 1 motif 6)
- AP1S1 (adaptor related protein complex 1 subunit sigma 1)
- AURKB (aurora kinase B)
- BMPR1B (bone morphogenetic protein receptor type 1B)
- BNC1 (basonuclin zinc finger protein 1)
- CALU (calumenin)
- CASP3 (caspase 3)
- CCNE2 (cyclin E2)
- CD276 (CD276 molecule)
- CDC25A (cell division cycle 25A)
- CDC7 (cell division cycle 7)
- CDCA8 (cell division cycle associated 8)
- CDK6 (cyclin dependent kinase 6)
- CHST2 (carbohydrate sulfotransferase 2)
- COL24A1 (collagen type XXIV alpha 1 chain)
- COL4A1 (collagen type IV alpha 1 chain)
- COL5A2 (collagen type V alpha 2 chain)
- COTL1 (coactosin like F-actin binding protein 1)
- CTSC (cathepsin C)
- DBF4 (DBF4-CDC7 kinase regulatory subunit)
- DPH2 (diphthamide biosynthesis 2)
- DSG3 (desmoglein 3)
- DUSP7 (dual specificity phosphatase 7)
- DUSP9 (dual specificity phosphatase 9)
- DYRK2 (dual specificity tyrosine phosphorylation regulated kinase 2)
- E2F7 (E2F transcription factor 7)
- EIF4EBP1 (eukaryotic translation initiation factor 4E binding protein 1)
- ENAH (ENAH actin regulator)
- ENTPD3 (ectonucleoside triphosphate diphosphohydrolase 3)
- ENTPD7 (ectonucleoside triphosphate diphosphohydrolase 7)
- ERO1A (endoplasmic reticulum oxidoreductase 1 alpha)
- ESPL1 (extra spindle pole bodies like 1, separase)
- FANCF (FA complementation group F)
- FKBP3 (FKBP prolyl isomerase 3)
- FRK (fyn related Src family tyrosine kinase)
- GALNT3 (polypeptide N-acetylgalactosaminyltransferase 3)
- GDNF (glial cell derived neurotrophic factor)
- GOT2 (glutamic-oxaloacetic transaminase 2)
- HAPLN1 (hyaluronan and proteoglycan link protein 1)
- HMGA2 (high mobility group AT-hook 2)
- IGF2BP1 (insulin like growth factor 2 mRNA binding protein 1)
- INTS7 (integrator complex subunit 7)
- ITGA6 (integrin subunit alpha 6)
- LBR (lamin B receptor)
- LIMK1 (LIM domain kinase 1)
- LRRC40 (leucine rich repeat containing 40)
- LRRC8D (leucine rich repeat containing 8 VRAC subunit D)
- MAPK6 (mitogen-activated protein kinase 6)
- MBD2 (methyl-CpG binding domain protein 2)
- MDFI (MyoD family inhibitor)
- MICALL1 (MICAL like 1)
- MYBL2 (MYB proto-oncogene like 2)
- NAA38 (N-alpha-acetyltransferase 38, NatC auxiliary subunit)
- NCLN (nicalin)
- NIP7 (nucleolar pre-rRNA processing protein NIP7)
- NME4 (NME/NM23 nucleoside diphosphate kinase 4)
- NRIP1 (nuclear receptor interacting protein 1)
- P4HA2 (prolyl 4-hydroxylase subunit alpha 2)
- PCGF6 (polycomb group ring finger 6)
- PDE7A (phosphodiesterase 7A)
- PI4K2B (phosphatidylinositol 4-kinase type 2 beta)
- PITX1 (paired like homeodomain 1)
- POLR3G (RNA polymerase III subunit G)
- POP1 (POP1 ribonuclease P/MRP subunit)
- PPAT (phosphoribosyl pyrophosphate amidotransferase)
- PTGFRN (prostaglandin F2 receptor inhibitor)
- RALB (RAS like proto-oncogene B)
- REEP1 (receptor accessory protein 1)
- RNF7 (ring finger protein 7)
- RRM2 (ribonucleotide reductase regulatory subunit M2)
- S100A8 (S100 calcium binding protein A8)
- SACK1H (scaffolding CK1 anchoring protein H)
- SDAD1 (SDA1 domain containing 1)
- SEMA4B (semaphorin 4B)
- SEMA6D (semaphorin 6D)
- SERPINE1 (serpin family E member 1)
- SFXN1 (sideroflexin 1)
- SLC1A4 (solute carrier family 1 member 4)
- SLC25A24 (solute carrier family 25 member 24)
- SLC7A1 (solute carrier family 7 member 1)
- SLC7A11 (solute carrier family 7 member 11)
- SOX12 (SRY-box transcription factor 12)
- SRPRB (SRP receptor subunit beta)
- SULF1 (sulfatase 1)
- TFDP1 (transcription factor Dp-1)
- TFDP3 (transcription factor Dp family member 3)
- TMEM26 (transmembrane protein 26)
- TMPO (thymopoietin)
- TMTC3 (transmembrane O-mannosyltransferase targeting cadherins 3)
- TWF1 (twinfilin actin binding protein 1)
- UCHL5 (ubiquitin C-terminal hydrolase L5)
- VASH1 (vasohibin 1)
- VSNL1 (visinin like 1)
- WARS1 (tryptophanyl-tRNA synthetase 1)
- YWHAZ (tyrosine 3-monooxygenase/tryptophan 5-monooxygenase activation protein zeta)

Gene set: PMC5013636-ncomms12601-s10.xlsx-miRNA DOWN Gene UP-Gene
Study: PMC5013636
